Organism: Homo sapiens
Source: Harmonizome dataset HMDB Metabolites of Enzymes
Set type: metabolite
Association: protein-metabolite associations by manual literature curation
Measurement: association by literature curation

Genes (34):
APOA1, APOA4, APOA5, APOB, APOC3, APOE, CD36, CEL, CES1, CETP, CPT1A, CPT1B, CPT2, DGAT1, DGAT2, LIPA, LIPC, LIPE, LIPF, LIPG, LPL, MGLL, MOGAT1, MOGAT2, MOGAT3,
MTTP, P4HB, PLB1, PNLIP, PNLIPRP1, PNLIPRP2, PNPLA3, PNPLA4, SLC27A1

Gene set: TG(20:1(11Z)/20:4(8Z,11Z,14Z,17Z)/22:4(7Z,10Z,13Z,16Z))
Link: http://www.hmdb.ca/metabolites/HMDB50785
